GO term: etioplast organization
Species: Arabidopsis thaliana
Database: Gene Ontology annotations
Description: A process that is carried out at the cellular level which results in the assembly, arrangement of constituent parts, or disassembly of an etioplast. An etioplast is a plastid arrested in the development of chloroplasts from proplastids due to absence of light or low light conditions.
Identifier: GO:0009662
Synonyms: etioplast organisation
Parent terms: is a plastid organization
Aspect: biological process
Evidence codes: IBA biological aspect of ancestor; IMP mutant phenotype

Genes annotated directly (3):
- CRTISO (carotenoid isomerase): acts upstream of or within, IMP PMID:11884677 | involved in, IBA
- FLN2 (fructokinase-like protein): acts upstream of or within, IMP PMID:22770232 | involved in, IBA
- TOC75-IV (Outer membrane OMP85 family protein): acts upstream of or within, IMP PMID:15908591
